Organism: Xenopus tropicalis
Source: Alliance of Genome Resources disease annotations
Evidence codes: IEA electronic annotation

Associated genes (1):
- cenpf (centromere protein F): implicated via orthology, IEA based on CENPF (Hsa), Cenpf (Mmu)

Disease: Stromme syndrome
A primary ciliary dyskinesia that is characterized by autosomal recessive inheritance and ciliopathy with some type of intestinal atresia, variable ocular abnormalities, microcephaly, and has material basis in compound heterozygous mutation in the CENPF gene on chromosome 1q41.
Identifier: DOID:0110595
Synonyms: apple peel syndrome with microcephaly and ocular anomalies; CENPF-RELATED CONDITION; CENPF-RELATED DISORDERS; CILD31; jejunal atresia with microcephaly and ocular anomalies; lethal fetal brain malformation-duodenal atresia-bilateral renal hypoplasia syndrome
Parent terms: is a intestinal atresia; is a microcephaly; is a syndrome; is a Eye Abnormalities; is a primary ciliary dyskinesia
